# E2F3 (E2F transcription factor 3)

Organism: Homo sapiens
Source: ChEA3, GTEx co-expression library
Content: the 300 genes whose expression follows the factor's most closely across GTEx samples

Co-expressed genes (300):
VCPIP1, BLTP3B, KLHL8, GNL3L, AKIRIN2, SSH2, NRBF2, LSM12, RP2, CARD8-AS1, SNAP23, SLC16A3, SLC15A4, CYREN, USP10, PIGBOS1, TIGAR, UBR5-DT, PPP1R3D, VTI1A, CHUK, UBE2D1, STK17A, SLC22A4, CDC123,
MSL3, CDC40, GTF2H2C, GNG10, LACTB, GRB2, CAB39, TPK1, TMLHE, AP5B1, TANK, TLR4, CSGALNACT2, APAF1, CDC26, PRPF18, CXorf38, ABHD13, CYB5R4, LUCAT1, SLA, ZNF438, SMNDC1, ACTR2, AGO2,
NOP10, C1D, ZNF662, SLC7A6OS, HAPSTR1, TM6SF1, RAMAC, RIPOR2, KIAA0825, SMCR8, INTS12, PDSS1, RGS18, CLP1, BIN3, ZBTB2, FADD, TLR6, ST8SIA4, LLPH, CYRIB, IL17RA, CD53, USB1, B4GALT5,
FPR2, LYN, GABRR2, NIPA2, IRAK3, DLEU2, SAMSN1, GABPB1, CFLAR-AS1, ZNF267, RILPL2, DYSF, TLR1, TOR1A, PIGB, IL18RAP, KLLN, TMEM185B, UBE2W, ADGRE2, VIM-AS1, SHOC2, RNF24, TIPRL, EVI2B,
RELT, C5AR2, SH2B2, PIK3CG, SRGN, HRH2, DPH3, TLR8, CPPED1, FCGR2A, ARL11, SUSD1, ST3GAL2, RGS19, NAMPT, PTPRC, BLOC1S4, CSF2RB, KBTBD4, NKAP, SPPL2A, CR1, LY96, CNEP1R1, CNIH4,
SCLT1, TYW2, GPR65, IFNAR2, STX11, PHC2, UBLCP1, NAIP, GLIPR1, SMAP2, DOK3, SDHAF3, ADGRE5, MED31, ZNF230, MEMO1, RAB5IF, TBCC, SLC9A8, PAK2, IPMK, FGR, RNF149, TASL, PSTPIP2,
DDX59, LAPTM5, CAP1, SLC25A51, TLR2, LAT2, DNTTIP1, CTBS, GPR141, VAMP7, SH3GLB1, HTRA2, PGS1, FAM151B, MAP2K6, CGAS, STK17B, LCP1, NIN, GCA, H2BC4, ENTPD1-AS1, TNPO3, FYB1, NCF2,
APBB1IP, AQP9, SIRPB2, MTMR6, C16orf54, TBXAS1, BACC1, IL10RB, IL18R1, RARA, TTI2, TNFSF13B, RASGRP4, RARA-AS1, PDK3, CXCR2, APOBEC3A, XRCC4, IRF2, RALB, GCLM, NLRC4, DNASE1L1, GLT1D1, GNAT2,
MILR1, HCLS1, MEFV, CKLF, NMI, ZMAT5, TXNDC9, TNFRSF10C, CCZ1B, P2RY13, MPPE1, SCNM1, RNF111, C8orf76, ZNFX1, ST20, QTGAL, IGSF6, ARSG, GMIP, LILRB3, ZNF143, TBK1, MTFMT, ATOSB,
CD58, LINC01270, THEMIS2, CSF2RA, LILRA6, TANGO2, RCSD1, TREML2, SIGLEC9, MED11, SIRPB1, CCDC32, LINC01547, SLC43A2, TRMT6, SP110, PLXNC1, CSF3R, INKA2, MIR646HG, LIMS1, VAV1, PTPN22, RBM15, DOK1,
PTPRJ, B9D2, TNFSF8, SLC16A6, LRRC25, SMAP1, PIK3R5, PIK3CD, UBXN2B, CLEC4E, SWSAP1, ITGAM, MTPN, IL6R, TMEM60, PPP1R18, BIN2, TRIM38, ERI1, HCK, ADAM8, USP15, ABRAXAS2, EXOC8, TIRAP,
RAB7A, SMG1P6, FAM157A, GMFG, EXOC6, NUTM2B-AS1, SNX20, ZNF586, CCNDBP1, GPR132, ASB7, NAA60, COP1, VPS26C, TAS2R40, KCNE1, CCR1, MYD88, LINC01271, SDHAF2, IGF2R, ARHGDIB, POGZ, ZNF281, PYGL
